# Cestode Infections

Organism: Rattus norvegicus
Source: Rat Genome Database disease ontology annotations
Evidence codes: IEP expression pattern

Infections with true tapeworms of the helminth subclass CESTODA.

Genes annotated directly (1):
- Muc2 (mucin 2, oligomeric mucus/gel-forming): IEP PMID:17187651

Further genes annotated to more specific terms (15):
Abo RT1-Db1 Pdcd1 Timd4 Alb Tlr2 Il4 Hba-a2 Cd274 Igf2 RT1-Bb Tlr4 Il5 Hbb-b1 Tf

Identifier: DOID:9006970
Synonyms: Bertielliasis; Cenuriases; Cenuriasis; Cestode Infection; Coenuriases; Coenuriasis
Parent terms: is a parasitic helminthiasis infectious disease
Child terms with annotated genes: hymenolepiasis (2); echinococcosis (15)
